Cell type: Type 1-associated eosinophil, Belly
Species: Mus musculus
Database: CellMarker 2.0
Papers: Transcriptional Profiling of Mouse Eosinophils Identifies Distinct Gene Signatures Following Cellular Activation. Frontiers in immunology 2022 (PMID 34970274)
Tissue: Belly
Condition: normal

Marker genes (2):
- Cd53 (CD53 antigen): experiment (PMID 34970274)
- Cd274 (CD274 antigen): experiment (PMID 34970274)
